# TG(22:6(4Z,7Z,10Z,13Z,16Z,19Z)/18:3(6Z,9Z,12Z)/22:6(4Z,7Z,10Z,13Z,16Z,19Z))

Organism: Homo sapiens
Source: Harmonizome dataset HMDB Metabolites of Enzymes
Set type: metabolite
Association: protein-metabolite associations by manual literature curation
Measurement: association by literature curation

Genes (34):
P4HB, LIPF, CD36, CES1, LPL, APOA5, LIPA, LIPE, PNPLA3, PLB1, CPT1B, MOGAT1, SLC27A1, APOE, CETP, PNLIPRP1, MTTP, CPT2, LIPG, APOB, CPT1A, PNLIPRP2, DGAT1, PNPLA4, MOGAT3,
DGAT2, PNLIP, MGLL, APOA1, APOC3, CEL, MOGAT2, APOA4, LIPC

Link: http://www.hmdb.ca/metabolites/HMDB55925
